glycoprotein biosynthetic process (GO:0009101)
Rattus norvegicus, miEAA, GO Annotations indirect mature

microRNAs (1):
- rno-miR-290
